# kallikrein

Organism: Homo sapiens
Source: Harmonizome dataset GeneRIF Biological Term Annotations
Set type: biological term
Association: gene-biological term associations from literature-supported statements describing functions of genes
Measurement: association by literature curation

Genes (36):
AKT1, CD68, CDH1, CFH, CTSL, DSG2, EGFR, F11, F12, F2, GSK3B, HGF, KLK1, KLK10, KLK11, KLK12, KLK13, KLK15, KLK2, KLK3, KLK4, KLK5, KLK6, KLK7, KLK8,
KLKB1, KNG1, MAPK1, MAPK3, MASP1, NPY, PLAUR, SERPINA5, SERPING1, SPINK6, VEGFA
